Organism: Homo sapiens
Source: Harmonizome dataset GeneRIF Biological Term Annotations
Set type: biological term
Association: gene-biological term associations from literature-supported statements describing functions of genes
Measurement: association by literature curation

Genes (282):
ABCA1, ABCC11, ABCC4, ABCC5, ACTA2, ADCY3, ADCY6, ADCY8, ADIPOQ, ADORA2A, ADORA2B, ADRA2C, ADRB1, ADRB2, AKAP5, AKAP9, ALPL, APCS, APP, AQP1, AQP8, AREG, ATP2A2, AVPR2, BCL2,
BDNF, BGLAP, BMP2, BRAF, CALCA, CATSPER1, CCL7, CCN2, CCNA2, CCND1, CD38, CD40, CD47, CDC37, CDK4, CDKN1B, CEBPB, CFTR, CGAS, CHRM3, CKAP2, CNGA1, CNGA3, CNGB1, CNGB3,
CNR1, CNR2, COL18A1, COL1A1, COL3A1, COL4A3, CREB1, CREBBP, CREM, CRH, CRHR1, CRHR2, CRTC2, CRTC3, CSNK2A1, CXCL12, CXCL8, CXCR4, CYP17A1, DGKQ, DIABLO, DLX5, DNM1L, DRD1, DRD2,
EDN1, EFNB2, ELANE, ENPP2, EP300, ERO1A, ESR1, F2RL1, FASLG, FGF9, FHOD1, FLT1, FN1, FSHR, G6PC3, GATA3, GATA6, GCG, GCM1, GFPT1, GFRA2, GIP, GJA1, GNAS, GP1BA,
GPER1, GPR4, GRPR, GSK3B, H2AZ1, HAMP, HIF1A, HRH1, HRH2, HRH4, HSP90AA1, HTR2A, IGF1, IGFBP1, IL10, IL1B, IL4, IL5, IL6, IQGAP1, IRAG1, IRS1, ITGA5, ITGAV, ITGB1,
ITGB2, ITGB3, JUN, KCNH1, KCNH2, KCNH5, KNG1, LCK, LEPR, LHCGR, LIPC, LIPE, LMO4, MAGEA11, MAPK1, MAPK14, MAPK3, MAPK8, MAPK8IP3, MAPK9, MAPT, MC2R, MCHR1, MCHR2, MCL1,
MIR132, MMP1, MMP3, MMP9, MSX2, MYC, MYLK3, NAMPT, NCOA7, NDEL1, NEWENTRY, NFATC1, NFE2L2, NGFR, NHERF1, NOS2, NOS3, NOTCH1, NOTCH3, NPR1, NR1I2, NR3C1, NR5A1, NRTN, NTS,
OCLN, OLR1, PADI4, PAEP, PALLD, PBX1, PDE10A, PDE11A, PDE2A, PDE3B, PDE4A, PDE4D, PDE5A, PEX5L, PGF, PIK3CA, PKD1, PLAU, PLAUR, PLCE1, PLXNB1, PMCH, POMC, POSTN, PPL,
PPP2CA, PRKACA, PRKACB, PRKAR1A, PRKCZ, PRKG1, PRL, PSEN1, PSEN2, PSMC5, PTGER2, PTGER4, PTGIS, PTGS2, PTH, PTK2, PTPN6, PXN, RAB4A, RAF1, RAP1A, RAP2B, RAPGEF3, RBPJ, RELA,
RETN, RGS17, RLN2, RPS3A, RRAS, RUNX2, SCEL, SERBP1, SERPINE1, SFTPA1, SGK1, SKP2, SLC10A2, SLC26A9, SLC2A5, SMAD2, SOCS3, SOX9, SP1, SPARC, SPP1, SPRR3, SRC, SRD5A1, SRSF7,
STAT1, STAT3, STAT6, STIM1, STING1, TAC1, TBX21, TEAD1, TFPI, TGFB1, THBS1, TNF, TNFRSF11B, TNFSF11, TP53, TREX1, TRPM2, TRPV1, TRPV4, TSHR, TUBB3, UCHL1, ULK1, USB1, USF2,
VEGFA, VEGFC, VIM, VIP, VWF, XIAP, YAP1

Gene list: cyclic
